# CHST1

Organism: Homo sapiens
Source: miEAA, miRTarBase mature

microRNAs (44):
hsa-miR-1273h-5p, hsa-miR-149-3p, hsa-miR-1827, hsa-miR-1910-3p, hsa-miR-2467-3p, hsa-miR-25-3p, hsa-miR-30b-3p, hsa-miR-3192-5p, hsa-miR-32-5p, hsa-miR-3612, hsa-miR-363-3p, hsa-miR-367-3p, hsa-miR-3689a-3p, hsa-miR-3689b-3p, hsa-miR-3689c, hsa-miR-377-5p, hsa-miR-4257, hsa-miR-4325, hsa-miR-4537, hsa-miR-455-3p, hsa-miR-4728-5p, hsa-miR-490-3p, hsa-miR-508-5p, hsa-miR-6086, hsa-miR-6499-3p,
hsa-miR-650, hsa-miR-6511a-5p, hsa-miR-6512-3p, hsa-miR-6516-5p, hsa-miR-652-3p, hsa-miR-6720-5p, hsa-miR-6779-5p, hsa-miR-6780a-5p, hsa-miR-6785-5p, hsa-miR-6789-3p, hsa-miR-6799-5p, hsa-miR-6849-3p, hsa-miR-6883-5p, hsa-miR-7106-5p, hsa-miR-766-3p, hsa-miR-7703, hsa-miR-7851-3p, hsa-miR-92a-3p, hsa-miR-92b-3p
